Organism: Homo sapiens
Source: miEAA, GO Annotations indirect mature

microRNAs (106):
hsa-miR-6509-3p hsa-miR-6779-5p hsa-miR-8079 hsa-miR-660-3p hsa-miR-627-3p hsa-miR-1260b hsa-miR-1343-3p hsa-miR-1281 hsa-miR-30b-3p hsa-miR-362-3p hsa-miR-30c-1-3p hsa-miR-4483 hsa-miR-455-3p hsa-miR-26b-5p hsa-miR-23a-5p hsa-miR-149-3p hsa-miR-6829-3p hsa-miR-1293 hsa-miR-7106-5p hsa-miR-6769a-5p hsa-miR-4638-5p hsa-miR-650 hsa-miR-1260a hsa-miR-3119 hsa-miR-6780a-5p
hsa-miR-7107-5p hsa-miR-423-3p hsa-miR-3165 hsa-miR-25-5p hsa-miR-4742-5p hsa-miR-6086 hsa-miR-193b-3p hsa-miR-363-5p hsa-miR-4269 hsa-miR-6499-3p hsa-miR-3156-3p hsa-miR-6748-5p hsa-miR-1273h-5p hsa-miR-6783-3p hsa-miR-5571-5p hsa-miR-6769b-5p hsa-miR-658 hsa-miR-4728-5p hsa-miR-450a-1-3p hsa-miR-887-5p hsa-miR-4436b-5p hsa-miR-6791-3p hsa-miR-6513-3p hsa-miR-3167 hsa-miR-4279
hsa-miR-4692 hsa-miR-4284 hsa-miR-23b-5p hsa-miR-6799-5p hsa-miR-6788-5p hsa-miR-1233-5p hsa-miR-4485-5p hsa-miR-3689c hsa-miR-6821-3p hsa-miR-1234-3p hsa-miR-6785-5p hsa-miR-329-3p hsa-miR-6513-5p hsa-miR-30c-2-3p hsa-miR-6777-3p hsa-miR-4514 hsa-miR-3122 hsa-miR-3689b-3p hsa-miR-33a-3p hsa-miR-876-5p hsa-miR-6807-5p hsa-miR-6766-5p hsa-miR-3156-5p hsa-miR-4772-3p hsa-miR-4308
hsa-miR-6742-3p hsa-miR-603 hsa-miR-188-3p hsa-miR-3941 hsa-miR-377-5p hsa-miR-6745 hsa-miR-1245a hsa-miR-6852-5p hsa-miR-4643 hsa-miR-4443 hsa-miR-6741-3p hsa-miR-6890-3p hsa-miR-3612 hsa-miR-3692-3p hsa-miR-6883-5p hsa-miR-1307-3p hsa-miR-8485 hsa-miR-640 hsa-miR-92a-3p hsa-miR-587 hsa-miR-3689a-3p hsa-miR-6516-5p hsa-miR-939-3p hsa-miR-4254 hsa-miR-6756-5p
hsa-miR-6790-3p hsa-miR-34c-3p hsa-miR-1178-3p hsa-miR-7161-3p hsa-miR-6715b-5p hsa-miR-3913-5p

microRNA set: mRNA (N6-adenosine)-methyltransferase activity (GO:0001734)
